Organism: Gallus gallus
Source: Gene Ontology annotations
Aspect: molecular function
Evidence codes: IBA biological aspect of ancestor; IEA electronic annotation

Genes annotated directly (3):
- GPR171: enables, IBA
- GPR34: enables, IBA
- PTAFR (platelet activating factor receptor): enables, IBA

Genes annotated directly: enables, IEA; IBA (4):
- GPR87
- P2RY12
- P2RY13
- P2RY14

Genes annotated directly: enables, IEA (5):
- P2RY8
- P2RY1
- P2RY6 (pyrimidinergic receptor P2Y6)
- P2RY4 (pyrimidinergic receptor P2Y4)
- P2RY2

GO term: G protein-coupled purinergic nucleotide receptor activity
Combining with a purine nucleotide and transmitting the signal across the membrane by activating an associated G-protein; promotes the exchange of GDP for GTP on the alpha subunit of a heterotrimeric G-protein complex.
Identifier: GO:0045028
Synonyms: G protein coupled purinergic nucleotide receptor activity; G-protein coupled purinergic nucleotide receptor activity; purinergic nucleotide receptor activity, G protein coupled; purinergic nucleotide receptor activity, G-protein coupled
Parent terms: is a purinergic nucleotide receptor activity; is a G protein-coupled receptor activity
Child terms with annotated genes: G protein-coupled ADP receptor activity (3); G protein-coupled ATP receptor activity (1)
